Organism: Macaca mulatta
Source: Gene Ontology annotations
Aspect: biological process
Evidence codes: IEA electronic annotation

Genes annotated directly (1):
- IL17F (interleukin 17F): involved in, IEA

Further genes annotated to more specific terms (37):
ANXA1 CARD11 CCR2 CD28 CD34 CLEC7A FOXP3 GPR174 HAVCR2 HDAC7 HOMER2 HOMER3 IL1A IL1B IRF4 KAT5 LAPTM5 MALT1 MAP3K7 NAV3 NR1H4 PDE4B PDE4D PLCG2 PRKD2
PRNP PTPRC Q9BDM6 RUNX1 SPTBN1 STOML2 TBX21 TNFAIP3 TRAF2 TRAF6 VSIG4 ZFP36

GO term: regulation of interleukin-2 production
Any process that modulates the frequency, rate, or extent of interleukin-2 production.
Identifier: GO:0032663
Synonyms: regulation of IL-2 production
Parent terms: is a regulation of cytokine production
Regulates: regulates interleukin-2 production
Child terms with annotated genes: negative regulation of interleukin-2 production (17); positive regulation of interleukin-2 production (21)
